Organism: Homo sapiens
Source: Harmonizome dataset NURSA Protein-Protein Interactions
Set type: interacting protein
Association: protein-protein associations by co-occurrence of proteins in complexes recovered using IP-MS
Measurement: protein complex by immuno-precipitation followed by mass spectrometry

Genes (3):
LRCH1, DOCK6, DOCK8

Set: DOCK7
dedicator of cytokinesis 7. The protein encoded by this gene is a guanine nucleotide exchange factor (GEF) that plays a role in axon formation and neuronal polarization. The encoded protein displays GEF activity toward RAC1 and RAC3 Rho small GTPases but not toward CDC42. Several transcript variants encoding different isoforms have been found for this gene. [provided by RefSeq, Dec 2012] (NCBI Entrez Gene Database, 85440)
Link: http://www.ncbi.nlm.nih.gov/gene/85440
